microRNA set: FSTL5
Species: Homo sapiens
Database: miEAA, NPInter mature

microRNAs (16):
hsa-miR-488-3p, hsa-miR-1197, hsa-miR-3136-5p, hsa-miR-1183, hsa-miR-527, hsa-miR-4287, hsa-miR-3118, hsa-miR-944, hsa-miR-499a-3p, hsa-miR-548p, hsa-miR-208b-3p, hsa-miR-134-5p, hsa-miR-208a-3p, hsa-miR-4286, hsa-miR-518a-3p, hsa-miR-943
